Gene set: cerebellar purkinje cell layer development
Species: Homo sapiens
Database: Harmonizome dataset GO Biological Process Annotations 2015
Description: The process whose specific outcome is the progression of the cerebellar Purkinje cell layer over time, from its formation to the mature structure. The Purkinje cell layer lies just underneath the molecular layer of the cerebellar cortex. It contains the neuronal cell bodies of the Purkinje cells that are arranged side by side in a single layer. Candelabrum interneurons are vertically oriented between the Purkinje cells. Purkinje neurons are inhibitory and provide the output of the cerebellar cortex through axons that project into the white matter. Extensive dendritic trees from the Purkinje cells extend upward in a single plane into the molecular layer where they synapse with parallel fibers of granule cells. (Gene Ontology, GO_0021680)
Link: http://amigo.geneontology.org/amigo/term/GO:0021680
Set type: biological process

Genes (11):
AARS1, ATG7, FAIM2, HSPA5, KLHL1, MYH10, NAGLU, NFIX, SEZ6, SEZ6L, UQCRQ
